Organism: Mus musculus
Source: miEAA, miRPathDB GO Biological process mature

microRNAs (6):
mmu-miR-1843a-3p mmu-miR-1948-3p mmu-miR-3078-5p mmu-miR-344-3p mmu-miR-344c-3p mmu-miR-378a-3p

microRNA set: regulation of cell activation
